PMC7300082-41598 2020 66556 MOESM11 ESM.xlsx-Supplementary Table 10-MSC MSC
Homo sapiens, Enrichr library Rummagene transcription factors

Study: PMC7300082
Set type: gene sets mined from supplementary tables of open-access papers
Resource: https://rummagene.com/

Genes (25):
- APOA4 (apolipoprotein A4)
- COX6C (cytochrome c oxidase subunit 6C)
- ELF3 (E74 like ETS transcription factor 3)
- FSCN1 (fascin actin-bundling protein 1)
- GADD45B (growth arrest and DNA damage inducible beta)
- HOXC9 (homeobox C9)
- HSD17B10 (hydroxysteroid 17-beta dehydrogenase 10)
- HTRA2 (HtrA serine peptidase 2)
- HUS1 (HUS1 checkpoint clamp component)
- IL18RAP (interleukin 18 receptor accessory protein)
- JUP (junction plakoglobin)
- MAP3K1 (mitogen-activated protein kinase kinase kinase 1)
- MAST4 (microtubule associated serine/threonine kinase family member 4)
- NKIRAS1 (NFKB inhibitor interacting Ras like 1)
- NKX2-6 (NK2 homeobox 6)
- PLAGL1 (PLAG1 like zinc finger 1)
- PLAU (plasminogen activator, urokinase)
- RRAS (RAS related)
- RRP9 (ribosomal RNA processing 9, U3 small nucleolar RNA binding protein)
- SELE (selectin E)
- SGK1 (serum/glucocorticoid regulated kinase 1)
- SRI (sorcin)
- STARD4 (StAR related lipid transfer domain containing 4)
- TNFAIP3 (TNF alpha induced protein 3)
- ZBTB16 (zinc finger and BTB domain containing 16)
